Organism: Homo sapiens
Source: Harmonizome dataset ENCODE Transcription Factor Binding Site Profiles
Set type: transcription factor binding site profile
Association: gene-transcription factor binding site profile associations by binding of transcription factor near transcription start site of gene in cell line
Measurement: transcription factor DNA-binding by ChIP-seq

Genes (1463):
MIR4442, SIRT2, EIF1, NLE1, WIPI1, NUFIP2, EIF2B2, FBXO24, RSF1, ZSCAN25, PCGF1, RBM14-RBM4, PSMA5, MATCAP1, HNRNPLL, SPHK2, ACAP2, PSCA, HINT2, PDCD11, ARL16, ALKBH5, GUSBP4, IL6ST, PER2,
ZNF687, SP1, MED29, CLASP1, SARS2, WDR89, TMEM267, KIFC2, GRN, LOC440600, UCHL5, GBA1LP, SHC1, SUN2, OTUD5, SNORA71E, ZC3H6, SRGAP1, OTX1, TTLL5, SMOC1, CCDC85C, FYN, SNRPA, GLO1,
AMMECR1L, NIP7, CHCHD7, TMEM60, TRMT2A, FH, METTL23, HSPB6, ZNF394, ZNF213, ZC3H7A, ERCC2, TMEM120A, PDP2, SELENOI, NR2C1, TIMM10, KCNAB2, MDP1, COG8, UBE2C, SYVN1, SNRPD1, MBD2, CEP131,
STAG3L3, VPS4A, ACOT8, PGD, CDK19, ABCB8, CFAP20, NAIF1, EXOC4, EIF2S1, ARHGAP19, RNF216, CALR, IFI27L1, CDK2AP2, LMNTD2, UPRT, CEP57, JRK, P2RX6P, DBP, NDUFAF8, RPL41, CENPM, TANGO2,
MICU1, VCP, GPATCH4, OGFOD1, YTHDF2, JPT1, SLC33A2, BLOC1S3, PRICKLE4, UBE2Q2P2, ABL1, ARVCF, SAAL1, AQR, WDR6, ACTR1B, BAIAP2, HDLBP, VPS53, PCYOX1L, DRC3, MUS81, ACTN1, ZNF709, IVD,
ZNF174, DHODH, FAM76B, CDC25A, CREBRF, ZNF680, MROH8, KMT5A, GTPBP4, WBP11, XRN1, LOC439994, BICRA, RBM42, PEX1, NOL6, ELAC2, ELAC1, SNHG11, CCDC102A, SNORD104, LINC02914, CEP120, PGBD2, COMMD5,
DEPDC5, GLCCI1, ZNF621, HYCC1, RBM39, CETN4P, ZDHHC24, ARL14EP, TFB1M, RUMY2, FKBP14, LOC644656, ALG11, CBX8, NARF, AMD1, WFS1, LZTFL1, ATP6AP2, DHCR7, WDCP, POLR2J3, ZNF805, ZSWIM1, MANF,
PPP2R5A, DDX46, ARRDC4, TOMM40, RPS27L, PTK2B, SBDSP1, CLNS1A, GPR137C, TMEM9, COX7A2, ZNF572, COQ8B, LOC728819, RPL36A, DCTPP1, TIGD4, PANK2, DCAKD, AKAP8L, CNOT12, CLSTN3, AK2, FAM120AOS, KIF1B,
C19orf53, MDC1, FGD6, COX14, ZNF620, WDR59, MIR663A, CDCA2, ZNF430, DHX8, PRKACA, METTL25, SALL1, LRRC47, XRCC3, NFIA, METTL18, RPS14, SEC61G, PAF1, STARD3NL, MIR4479, MEX3C, CHCHD2, MTMR4,
ZNF148, SLC26A2, RALB, EVI5L, SCAI, PHPT1, EEF1AKMT2, TYW1B, JMJD6, MVK, NCSTN, NGDN, DPP3, RPS19BP1, CCDC137, AKAP8, HYKK, FAM185A, EPCIP-AS1, SRP14, PFDN5, KLF5, RND1, TRAPPC6A, ERI3,
CNOT8, ZNF563, ZCCHC14, ZNF773, PLAGL2, HOOK1, STOML1, ZSCAN12, FBXO5, SLX1A, ERG28, PSME3IP1, GTF3C5, HINT3, TSACC, TOP2A, SNRPD2, PRKAB2, MSANTD4, COPE, KPNB1, SNORD54, HOMEZ, ANP32A, BRIX1,
PGP, PPP2R1A, ANAPC5, TPD52L2, PSMB7, FRS3, ACTR1A, FER, C9orf85, HNRNPC, SH3GL1, LOC100130950, KIF24, NUDT21, GBF1, STXBP5, SMIM8, RPS17, RAB40C, ZFP41, TECPR2, APLP2, BOLA3-DT, HIBADH, ZNF691,
DNAL4, CCDC146, MED20, ANKZF1, NEU1, RTRAF, HRAS, SPAG7, TMEM160, KHSRP, TBC1D12, RSL1D1, SFXN5, GLS, GRPEL1, HACL1, SLF2, MTMR14, DOLPP1, STARD7, KAT6B, USP16, UGP2, BYSL, ZNF496,
CCDC61, PCF11, RRN3, ZFYVE21, EIF5A, ABHD17B, COPS9, RBX1, STK11, MLH1, AARS1, HMGCS1, FAM161A, INHBE, GLI4, TRAF2, RMI1, SPRING1, CEP152, CEP192, TMX2-CTNND1, RBM4, ZNF554, AAMP, NSMCE1,
CDK4, TMEM184C, RBM15, SCYL3, GNAZ, COA1, ZNF445, CIT, C21orf58, PET100, ZNF436, TMEM45A, SFXN3, INCENP, MACO1, AP3D1, FBXO8, ZNF775, ABHD8, LTN1, NUCB2, PASK, THG1L, ILK, RPL5,
PMS1, LOC148709, FKBPL, JAGN1, JUP, RNF115, TINF2, GTPBP1, PRR13, PHF5A, HSPD1, TAB1, RLN2, MORF4L2, ATP6AP1, WBP1, CEP89, SUGT1, PEX12, RHPN1, UBALD2, CDC23, EMG1, RFWD3, MCM3,
UVRAG, C5orf34, MEGF9, ITSN1, WDR5B, MYH9, USF3, ADGRF3, GOSR1, SZT2, THAP7-AS1, DDB1, MRPL12, OTUB2, WBP1L, MTRR, ACTL6A, PHTF2, DNAJC16, NBR1, CDK5RAP3, RUMY1, THAP9, CACYBP, RUMY4,
ADRM1, MTR, BUB3, FAM120A, RINT1, PLD3, RUVBL1, CCT3, CCT7, GPR108, GLRX5, SLC39A9, MAF1, MCM7, AP4M1, NLK, TCF3, WHAMM, PMS2P4, EIF4A1, PNKD, MIR22HG, SCAND2P, ZNF23, SPSB3,
ZSCAN16, ZNF678, CAB39, TDG, PCNA-AS1, SPTLC2, AP3M2, LRRC59, LMTK2, TSPAN31, ZNF416, JPT2, NUS1, PPP2R3C, ARMH1, RPL18, MIR638, COX6B1, BBS12, PRADC1, ORC6, NFATC2IP, KMT5C, IER5L, MOSPD3,
ETV5, RAB3A, TRIP10, ATF7IP2, ATF7, COPS8, HMGB2, RRAGB, NR2C2, TXNDC16, UBXN6, SRP54, NAA60, MXD1, POLR2J, TBPL1, EXOSC6, PAN2, ACTR6, CHCHD3, MAPK8IP3, RHOT2, NMT1, QPCTL, PRMT1,
ACTR2, CCDC15, PCBP2, PDIA6, TMEM53, ZNF789, AKAP17A, HIBCH, CENPA, XPO1, TUFM, MYH14, CCDC59, BABAM1, FLII, ZNF519, ZNF564, POLR3C, PSMC3IP, SLC25A28, FIG4, COPS3, STIP1, TRAPPC6B, RLN1,
KBTBD3, KCTD9, TPX2, WDR75, ZNF211, LSM4, CROT, ZMYM5, BRWD3, LCA5, HSPE1, WDR70, MARCHF3, CAND1, PACSIN2, TPRA1, PCNX3, EIF6, CTTNBP2NL, RNF41, VPS35, FKBP3, SUFU, MRTFA, FANCF,
DUSP7, COQ7, PARS2, TCERG1, DCAF4, DDX24, TMEM38A, CEP20, INTS4, ZFTRAF1, MRPS2, EIF3J, GCA, UBE2J2, BAZ1B, CREB3, PPP2R5E, MDM4, ZNF324B, CHLSN, CUEDC2, SAP30L, ORC5, STAG3L4, HIP1,
PODNL1, HDAC4, DNAJC27, ZNF707, ARL6IP1, PAIP2B, RRP8, CBX5, NFE2L1, ZNF672, ANP32E, SMIM7, LMCD1, TICRR, DAPK3, TARS1, CEP68, ING1, PHF14, ASB6, ENSA, RPLP0, HNRNPUL1, TARS2, MRPL37,
MAML1, ARL6IP6, SHARPIN, B9D1, TMEM167A, AARS2, NOMO1, ZSCAN30, BPGM, FAM117B, RCL1, E2F3, AGFG2, ERICH1, ARHGAP19-SLIT1, POLR2J4, SLC39A3, DGCR8, TFEB, IDI1, CFAP43, ORMDL2, POLR3K, ZNF626, ARL17A,
HS3ST3B1, RPL10, ANKRD39, ENO1-AS1, FAM32A, TLN1, ATP5MC1, FAM76A, PRPF18, CANX, BTG1, ATPAF2, LMAN2, ANKRD46, KAT7, FKBP8, F11R, CAPZA1, LMBR1L, SIN3A, TBC1D10B, POLR1D, RRBP1, YWHAQ, VEZT,
COPA, SKA2, SRP19, MAEA, NDUFAB1, DRG1, TMEM94, ZNF594, SP3, SCARNA16, AAAS, ABHD2, RUVBL2, DUSP12, CYLD, HIF1AN, ZNF501, THOC1, RTN4, PSMD6, TYW1, RCN2, HSPA2, ZNF619, NDUFB7,
ATP5MJ, SSRP1, AP2A1, TRIP11, GRK6, PPM1K, RECQL5, ZNF17, MEGF8, MLLT1, TTBK2, ZNF623, FRMD5, NCOA2, AKTIP, ZNF138, POLR3A, HNRNPD, SAMTOR, RBM22, ZNF598, WASF2, BOLA2B, CIPC, CCT6A2P,
USP1, PRC1, ATP5MK, ZNF44, LRCH4, RPL26L1, ANKRD16, ZRANB2, LNX2, TNRC6B, LOC730101, ANAPC15, BOLA3, BRIP1, SFPQ, C5orf22, FMNL3, SEPTIN2, PLCL1, MIR3648-1, FAM117A, ZDHHC9, ANKHD1-EIF4EBP3, EMC9, ZNF776,
TBCCD1, TMEM91, HNRNPA1, NEMP1, RNF4, MXD4, MGAT2, PCYT1A, RWDD4, TECR, ZNF202, ZKSCAN5, TCP1, PNPO, PIGO, PLAG1, ZKSCAN4, RAB5B, ATXN3, CNOT1, SLC25A25, CYTH2, CFAP36, RANBP1, ZNF774,
BCAS3, VAMP1, ZSCAN20, TMA7, RO60, ARHGEF1, PHB2, MON1B, MRPS10, ZNF70, BANF1, KANSL2, ENO1, EDF1, MFAP1, KATNB1, NEK7, CCDC121, METTL13, TMEM205, INTS3, DNAJB11, NUDT16, RRN3P1, HTT-AS,
MIR658, TROAP, CDKN3, UBE2Z, GGCT, PRPF8, MSH2, MAPK7, LAMTOR4, MRPL4, WDR7, RPL7L1, CTPS1, PLEKHA8, ZNF77, PNN, TULP3, TPRKB, ABCA11P, TTC5, PIGM, SLX1B, POFUT1, IP6K1, PIN1,
EIF2AK3, TMEM198B, ID2, HERC3, SEL1L, PDE6D, YIF1A, AEN, RALGPS1, STAT3, UQCC3, POLRMT, STPG1, TNPO2, C19orf47, ZKSCAN1, SNORA70, ROGDI, ADPRS, CEP164, PROSER3, PIP4P1, TMEM170A, MEAK7, INTS1,
G3BP1, MSMO1, FOXK2, CINP, CREB3L4, CKS1B, ZNF143, UBALD1, SIVA1, SNHG20, SP2, ACTMAP, METAP2, PDZD7, XRCC4, CNOT3, DPH7, PMS2P2, UACA, YJU2, ZNF629, HARS2, LCMT1, MEF2D, LENG1,
SEC14L1, ACTN3, ZNF555, PSMA3-AS1, EPB41, ORMDL1, GTF3C1, ZNF695, BFAR, HEXIM1, GGPS1, ZNF34, ZNF787, OSBP, ZNF398, ANKRD27, VPS4B, AGFG1, CNPY3, CAMTA1, YBX1, PPP1R8, GID4, PC, HEMK1,
ZNF768, SEM1, R3HCC1, SRP68, MIIP, TOMM22, PHF20, TRIM41, IDH3G, SDC2, ZNF252P-AS1, FAM111B, MED8, ATP7B, CCNL2, KDM6A, RPL11, MARS1, RAB11B, TOMM40L, SETD5, ALDH6A1, MIR639, RSPRY1, MPZL1,
SPRYD7, RPS20, RSBN1L, FCHO1, CAT, FUT2BP, ZMYM2, ZNF823, DAZAP2, STAM2, HBP1, MZF1, ITFG2, HERPUD1, RGS9BP, ZDHHC12, MAPK9, SLC25A19, TESK2, RPS6KA5, USP5, HNRNPA0, CHAF1A, CNST, FRYL,
PCLAF, ELMO2, TRIM35, SPRYD3, ATP6V0A2, RNF216P1, PSMD1, PMS2, DCAF11, PSMB1, MAGI3, SDHB, C12orf60, GPN1, FLYWCH2, DCAF17, SSR4, SH2B1, CEBPG, BBX, TBCE, NCK1, ONECUT2, PIK3C3, DCTN4,
OST4, ATP5IF1, YLPM1, OSBPL7, PAXBP1, PSMB3, PARL, AMER1, RAB8A, MED7, DDOST, TAF1C, FASTKD3, NCBP3, DIAPH3, CDCA3, RPL13AP5, CCDC51, RFX1, UQCRC2, SHOC2, MED19, CSE1L, PJA2, ZBTB20,
HSPA5, CCDC90B, ARL13B, DNAJC7, POLR2C, SCARNA13, EFNB2, RPL37A, EFCAB11, ATF6B, TMX2, TRAFD1, FBH1, RPL36, SPC24, SNRNP40, HARS1, PPM1B, HEXIM2, SAMD4B, SYS1-DBNDD2, ZNF3, MAP3K3, FHIT, MKKS,
UGGT1, ARID4B, RMI2, ARFGAP1, ZNF101, PRPSAP1, NOC3L, LINC00339, ZCCHC17, RABGGTA, TDRKH, TRAF7, MTFR2, C1QTNF6, SNORA50C, NCBP1, ZNF597, SEPHS2, NR3C2, PMF1, ANKHD1, RBM48, SARNP, MRPS33, NPHP4,
HNRNPK, AAMDC, RAB2B, RPS6, ZKSCAN8, SLC9A8, HLTF, SLX1B-SULT1A4, FICD, THAP7, ARAF, HJURP, PDK2, SLC25A42, RAD1, ZNF443, TOP2B, COPS4, LOC148413, TBP, CHPF2, ATG9A, TEDC1, ERCC1, ZNF837,
DNAJC14, SNORD35B, MPRIP, NECAP2, PLPBP, ZNF696, TSPAN15, ARK2N, DRC2, LAS1L, COPZ1, FNTA, PGAP2, MIR4638, KATNIP, PAK1IP1, SHKBP1, XTBD1, B9D2, SPATC1L, ZNF552, SLC30A6, SNORD60, P4HB, MMAB,
ZNF252P, MED30, DNAJC27-AS1, KLHL25, TMTC4, SLC39A1, KDM4A, ERH, UTP11, ERAP1, ZNF497, PDXP, ZSWIM3, ISOC2, PRR11, ZBED8L, WDR81, AIMP2, LOC339874, CDK5R2, ZNF417, TP53TG1, LAPTM4A, GOLGB1, CACNA1G,
RNFT2, SDF2L1, CKAP2L, CREB3L3, DHRS4-AS1, MEST, ANKRD54, RBM27, REX1BD, DHRS4, DHX38, KCTD2, FAM133B, LOC642361, PPIA, RPL18A, TMEM259, ATP5MC2, STRA13, NUDT2, ADPRM, ABCA7, TUBB4B, H2AZ2, TDP1,
HIPK1, ZCCHC4, KDM4B, GATAD2A, EIF5, KDM1A, HNRNPAB, PPP1R3F, CCNG1, KCTD7, PRMT5, DCAF15, HNRNPA1P10, CYB5A, FLAD1, ZNF714, NUBP2, ACO2, SUN1, H2AJ, MTRFR, ORC2, ZNF425, LIN37, ZNF8,
CCDC159, PGBD1, DPY19L3, SNAPC4, LRRC56, STK40, PCNT, ELOC, RPS15, UBP1, RBM14, LOC100507217, RAB40B, DRC10, SLC25A11, ZSCAN32, SAXO6, DROSHA, ZFP62, SMARCD1, GINS2, NDUFS8, ATP5F1B, BTD, ZNF493,
MECP2, UBE2F-SCLY, CASP8AP2, MTOR, UBE2F, OPA3, RNF181, DCAF7, SWSAP1, POLQ, COPS7A, KANK3, ZDHHC13, ZNF91, CEP85, DNM2, CRYZL1, DNAAF3, HDAC1, BCS1L, ZNF271P, PIERCE1, SNORA71D, SLX4IP, SMDT1,
RNF34, RNF5P1, ARFIP1, FIRRM, FANCM, NF2, LOC100507373, PLIN3, THOC5, BBS10, ITPKC, CEP44, SMIM26, CNNM2, ZBTB5, ERCC3, GNA12, SMAD2, TOM1L2, MAP3K9, TSLIG3C, EXOC7, NXT1, YPEL2, ZBTB3,
PPP1R7, RTTN, NIPAL3, PTBP1, GOLPH3L, C15orf40, SETD3, LETM2, MED4, UBFD1, MTMR12, ASF1B, SBDS, SCAND3, ATAD2B, TXNDC9, MIR4461, SRSF6, BOLA2, PWWP2A, ATP6V1D, MVD, SLC25A3, MYH10, MIR4258,
APPL1, MARCHF2, OXLD1, SSR3, ZSCAN9, RFX2, SF3A3, ARID4A, ST3GAL3, RPL13A, SNRNP25, AK9, ZNF7, NFKBIB, BBIP1, EIF1AD, BMAL1, IFT46, ZSWIM4, C22orf39, SLC15A4, SCO1, DUSP10, LOC286190, SCARNA2,
NEK4, R3HDM1, NOL7, XAB2, RAB4B-EGLN2, CYB5R5, RPS19, AGPAT1, ST7L, VBP1, ZC3H10, ZNF436-AS1, EARS2, CDR2, ZNF574, TRIM52, ALKBH7, LRRC45, RPS7, ACYP1, TRAF6, TOX4, HSPE1-MOB4, SNHG10, NDUFAF4,
WASHC3, RPS3A, PLEKHH2, AASDHPPT, ALKBH6, HNRNPR, C6orf52, PRPF40A, MRPL28, PPP6R3, DET1, TRIM45, GFM1, TIMM44, ZSCAN26, SPC25, MRPS12, TPRN, RPL36A-HNRNPH2, GGA1, DYNLRB1, MAP3K11, CDIPT, CYB5B, NOM1,
RBP5, CCNK, MRPL18, ZSCAN21, TRAPPC11, BRPF3, TFB2M, ZNF517, ZNF251, RAB5C, DDX39A, CHD8, DDX49, MIR4519, TIMM17A, LOC100268168, PTMA, ZNF724, ATP5PD, C11ORF48, SORT1, DCUN1D4, HGS, FNBP4, RNF13,
TPCN1, MIEF2, ZNF419, RHPN1-AS1, GUSBP1, MTRES1, CASP9, ZNF57, POLR1H, MPND, TEPSIN, BCL2L1, PRORP, RPS11, DDX50, SLC35A1, BAK1, EIF5B, ZKSCAN3, OSBPL2, AFG2B, STOML2, PABPN1, RAD54L, ZNF556,
OIP5-AS1, SRRM3, ANKRD11, METTL8, SLC2A8, TMEM216, STT3A, ZBTB7B, HAPSTR1, DLGAP5, RPS9, PEF1, HTT, CNNM3, RPL36AL, CHD6, MTERF1, CREB3L2, SAP30BP, NUMB, GLCE, EEIG1, CETN3, RBM25, SNRPE,
RBM45, GOT2, RASSF7, COQ8A, PPFIBP1, TSTD2, NUP98, ZNF250, PSMD11, MPV17L2, ZDHHC5, GET3, OGDH, AKAP13, RAB4B, CBLB, LMAN2L, ARL4A, TKFC, FLJ21408, ZNF16, NOP53, NKIRAS2, TXNL4B, SYS1,
HSF2, TOM1, PCNP, SLX1A-SULT1A3, SNORD59A, DNAJB5, PMF1-BGLAP, LIN52, STK11IP, FAAP24, PRR14L, GYS1, STX5, RPUSD3, UNG, ATG101, IER2, GOT1, TRAM1, EDEM3, ABCD4, RPN2, MIR3687-1, MRNIP, EPM2AIP1,
ZNF142, SLC9A1, ZRANB3, SCAF8, MPHOSPH8, HDGFL2, EIF3G, COX8A, SND1, RNF167, STX10, GATAD2B, DDA1

Gene list: SP2_HepG2_hg19_1
